Gene set: endocarditis
Species: Homo sapiens
Database: Harmonizome dataset HPO Gene-Disease Associations
Description: A heart disease involving non-infectious inflammation of the endocardium (inner layer of the heart).. Inflammation of the inner lining of the heart (ENDOCARDIUM), the continuous membrane lining the four chambers and HEART VALVES. It is often caused by microorganisms including bacteria, viruses, fungi, and rickettsiae. Left untreated, endocarditis can damage heart valves and become life-threatening.|Inflammation of the endocardium. (Experimental Factor Ontology, EFO_0000465)
Link: http://compbio.charite.de/hpoweb/showterm?id=HP:0100584
Set type: phenotype
Association: gene-phenotype associations by mapping disease genes to disease phenotypes
Measurement: association by data aggregation

Genes (1):
- PRKAR1A (protein kinase cAMP-dependent type I regulatory subunit alpha)
